GO term: regulation of peroxisome size
Species: Arabidopsis thaliana
Database: Gene Ontology annotations
Description: Any process that modulates the volume of a peroxisome, a small, membrane-bounded organelle that uses dioxygen (O2) to oxidize organic molecules.
Identifier: GO:0044375
Parent terms: is a regulation of cellular component size
Aspect: biological process
Evidence codes: IDA direct assay; IEA electronic annotation; IGI genetic interaction; IMP mutant phenotype

Genes annotated directly (7):
- PXN (Mitochondrial substrate carrier family protein): acts upstream of or within, IMP PMID:22034551
- PEX11D (peroxin 11D): involved in, IDA PMID:20826455; IEA
- DRP3A (dynamin-related protein 3A): acts upstream of or within, IGI with PXN PMID:22034551
- PEX11A (peroxin 11A): involved in, IDA PMID:20826455; IEA
- PEX11B (peroxin 11B): involved in, IDA PMID:20826455; IEA
- PEX11C (peroxin 11c): involved in, IDA PMID:20826455; IEA
- PEX11E (peroxin 11E): involved in, IDA PMID:20826455; IEA
